PMC7296156 F3
Homo sapiens, Enrichr library PFOCR Pathways 2023

Study: PMC7296156
Set type: genes read from a pathway figure of a published paper
Resource: https://pfocr.wikipathways.org/

Genes (9):
- CD14 (CD14 molecule)
- CD4 (CD4 molecule)
- CXCR4 (C-X-C motif chemokine receptor 4)
- GMPS (guanosine monophosphate synthase)
- H2-M3
- HLA-G (major histocompatibility complex, class I, G)
- STAT3 (signal transducer and activator of transcription 3)
- TNF (tumor necrosis factor)
- TYR (tyrosinase)
